ribonuclease P activity
Nakaseomyces glabratus CBS 138, Gene Ontology annotations

Catalysis of the endonucleolytic cleavage of RNA, removing 5' extra nucleotides from tRNA precursor.

Identifier: GO:0004526
Synonyms: RNase P; tRNA 5' leader endonuclease activity
Parent terms: is a tRNA-specific ribonuclease activity; is a RNA endonuclease activity producing 5'-phosphomonoesters, hydrolytic mechanism
Aspect: molecular function
Evidence codes: IDA direct assay; ISO sequence orthology

Genes annotated directly (1):
- RPR1: contributes to, IDA PMID:1705011; IDA PMID:15987816; ISO PMID:12527359
